bradykinin receptor activity
Gallus gallus, Gene Ontology annotations

Combining with bradykinin to initiate a change in cell activity.

Identifier: GO:0004947
Parent terms: is a G protein-coupled peptide receptor activity
Aspect: molecular function
Evidence codes: IBA biological aspect of ancestor; IEA electronic annotation

Genes annotated directly (1):
- BDKRB1 (bradykinin receptor B1): enables, IEA; IBA
